THAP1 (THAP domain containing 1)
Homo sapiens, ChIP-Atlas target genes

Method: ChIP-seq peaks within 1 kb of the transcription start site, averaged over public experiments; at most 1,000 genes are listed

Genes ranked by mean peak score (1000):
TOR1AIP1, TMEM101, SMG5, KIF15, KIAA1143, SHLD1, CDK5RAP2, FIG4, AK9, MRPS23, ALG8, SCYL3, ING4, RPL27, ZBTB40, DPH6, USE1, PAGR1, SLX4IP, ZC3H11A, MFF, CCDC86, GALC, ARK2N, OSBPL11,
MGST3, RPS19, C7orf25, CD2BP2, UFC1, RRM1, USP21, CSDE1, CHMP2B, PRPSAP1, MIGA1, BLOC1S5, WDR7, IFT172, SLX1B, SLX1A, BOLA2B, BOLA2-SMG1P6, BOLA2, TIMMDC1, TMEM94, METTL17, METTL3, HOOK2, NCDN,
KIAA0319L, PPP1R12B, CHFR, KAT7, ZNF747, TUBD1, RPS6KB1, GPR137, TMED10, TM9SF1, CUEDC2, TBP, PSMB1, CARD8, TOMM40L, HSPBP1, ZMAT2, USP31, ACTR3B, SYS1, ZNF384, VPS4B, TYW2, DEPTOR, C6orf89,
ANGEL2, RACGAP1, PTBP1, RSU1, PRR14, TOR1A, CSTF2T, OS9, CCDC137, ZNF785, AHCYL1, MPC2, DCAF6, NARS1, RPL12, LRSAM1, ZNF764, GBA1, CHCHD5, OGDH, IWS1, AP2B1, TTC31, SNX5, MGME1,
CCDC142, TOPORS, TZMP1, THAP1, HACD2, SHPRH, NMNAT1, LZIC, PEF1, KATNB1, ZNF688, MTMR9, SLMAP, ZCCHC4, EXOSC2, TEPSIN, NDUFAF8, KHDC4, ZBTB17, TTLL11, TPGS1, RNF20, UPF2, ZNF484, ZNF713,
SKIC2, NELFE, CPEB4, EHD3, CAPN14, FAM193B, SHOC2, BBIP1, PSMD8, AFTPH, KMT2E, TTI2, RCC1L, TM9SF4, ZNF326, DEDD, ECH1, SYNGR4, FADD, VPS35L, KPTN, CCDC124, MFN1, CRELD2, ALG12,
USP42, SZRD1, TMEM17, XAB2, NDUFS2, RPS11, TSLIG1, RBBP4, DPAGT1, AP1M1, ZBTB11, GHITM, CDIN1, NUP35, GTF3C6, RAB1A, PNISR, CSTF1, AURKA, SLC68A1, ARF4, SNAP25, CAMLG, P4HB, CRADD,
GDF5, CEP250, TIMM10B, ARFIP2, TBL3, TMEM217, TBC1D22B, EVI5L, PIK3CA, RCAN1, PREPL, CAMKMT, PGLS, C1orf174, ZNHIT1, PLOD3, UVRAG, NUDCD3, PDCL3, TSLIG3A, SPHK2, SEPTIN7, PEX12, USF1, PEX7,
MANF, AIP, DARS2, CENPL, SLC25A44, WRAP53, TP53, CLN3, GOPC, OXA1L, HDAC4, NUF2, RPL32, PSMB5, SLC39A9, ERH, GON4L, RPA2, IPPK, WDR46, PFDN6, RNF24, ATE1, YIF1A, PIK3C3,
AARS2, TMEM131, CATSPERG, STX10, IER2, BCAS2, ZNF585A, COQ9, CIAPIN1, NFE2L1, DHDDS, RPS5, TRAK2, STRADB, TBC1D14, ZNRD2, TOP3A, SREK1, SMCR8, SASS6, IMP4, VMA22, B4GALT3, ATG5, SLC35B4,
NDUFB5, MRPL47, SLC35A4, APBB3, ZBTB21, MVD, C15orf40, COPS5, DYNC2I2, SLC17A5, DCAF1, SIRT2, NFKBIB, STAU1, DDX27, DNAJB6, CNNM2, MBD1, ZC3H8, C9orf72, MPDU1, LOC100996842, STK40, ZC3H11B, WDR3,
GDAP2, ZNF184, NUP155, ACTR8, POLR3D, ETV3, PTGES3, DIAPH1, TXNDC15, OCIAD1, SPCS1, GLT8D1, UBA52, SOCS5, CELSR3, SDHAF1, VPS16, PCED1A, SEC23B, SDF4, B3GALT6, GIT2, FAM76B, CEP57, SLC5A6,
ATRAID, GTPBP3, ZNF524, FIZ1, TUBG1, RETREG3, MAP2K5, ANKRD13A, SF3B5, ENDOV, PRORP, PPP2R3C, ZNF585B, DUS4L-BCAP29, DUS4L, COG5, CNOT4, FUZ, HTRA2, TXNL4B, DHX38, WDR53, FBXO45, TRIM39, HNRNPH1,
BAD, UFD1, CDC45, PPP1R11, ZNF740, CSAD, CEP152, UBE2M, PHB2, NECAP1, ZNF624, KIAA1586, LUC7L3, SNRNP35, LYRM1, DCUN1D3, USP16, TMPO, C5orf63, THAP3, MCM10, CAAP1, ABCC10, GLTP, C1orf74,
NAA60, EIF5A, ELOVL5, AP1G1, ARID3B, SRI, KCNAB2, EXOC2, PSMD6, UMAD1, EEF2KMT, TM4SF19, TBC1D17, MRPL36, AKT1S1, TRIM23, TRAPPC13, SHLD3, MAN2C1, EAPP, LOC441155, NRF1, PPP2R5E, DCP1A, ABHD12,
MCMBP, CRTAP, PIGV, NAPA, AP4E1, DROSHA, C5orf22, ICMT, TTBK2, CD164, ZCCHC3, DDX39B, SCAF11, TRAPPC8, ISY1-RAB43, ISY1, TMEM59, PRKRIP1, PLGRKT, PHC3, WDR70, MTRNR2L2, MED26, PPP1R3E, TTC9C,
SIRT6, HNRNPUL2, ANKRD24, CNPY3, NEURL4, PEX10, CLN8, SPAG9, NOLC1, MORN4, INTS10, METTL25B, ISG20L2, TAF9, RAD17, AK6, SDHAF3, TTC16, PTRH1, WDR36, HK1, ELOA, FEZ2, PPM1B, OXNAD1,
DPH3, SLC25A3, GNA12, EPS15L1, LRIF1, PHAF1, RCOR2, DYNLT2, ERMARD, FANCD2, ETF1, UFM1, ESR2, TATDN1, NDUFB9, ASF1B, KRABD3, DDX19A, THOC1, CCDC174, ALG9, RALBP1, STARD3, SKAP2, LRRC47,
GDPGP1, CIB1, LANCL2, TMEM219, THAP5, DNAJB9, SGMS1, TBCCD1, DNAJB11, ZGPAT, ARFRP1, TBCK, AIMP1, TENT5C, ZFP36, EIF3D, POLR2M, LIN37, MLH1, IBTK, EPM2AIP1, TOMM40, ACY1, TUBGCP6, ANO10,
ABHD5, TMEM218, RPL26L1, ENSA, XRCC4, TMEM167A, TUBB4B, PCBP3, PSMC3, MRPL45, IREB2, TMEM175, GAK, TRPT1, NUDT22, PDE4DIP, NOP53, SP2, ZNF182, SPACA5, SVBP, ERMAP, EHBP1, UQCC1, MITD1,
MRPL20, ZSCAN5A, SP1, MTCH1, PPP6R1, WHR1, DXO, ATR, TMEM129, TACC3, CYP51A1, DHODH, MTRNR2L8, KPNA6, GMEB1, SMYD4, RPA1, CDC42EP2, RPS3A, TRAPPC14, EIF2D, NUP214, ZNF281, CDK5RAP1, WASHC2C,
COPS7A, RBBP5, MED15, TYW1B, IPO11, GET4, CCDC59, POU2F1, ZMPSTE24, RPS26, RPS12, HUS1, PKN2, PHF12, UVSSA, TOP3B, CCNT2, MSANTD4, ZMAT3, EFTUD2, DNAAF19, CWC25, DNAJC24, DCDC1, DTX2,
POLR3G, MBLAC2, RNF139, COG7, AP5Z1, MYL12A, CRK, TEX30, NUBP1, YARS2, LIAT1, ISG20, COIL, ZNF665, GTF3C3, HDAC2, RNF166, CTU2, FRA10AC1, TMEM222, SMARCC1, MRPL55, G3BP1, PHLPP1, RPS20,
GRPEL2, SPSB2, FBRSL1, EML4, ADK, MTHFD2L, ZNF180, RPL18, RPS2, ZNF579, EIF2S1, ATP6V1D, WDSUB1, DMXL1, CEP41, DCTN1, PSAT1, PKP3, KIF2C, BROX, AIDA, SMIM14, MCOLN1, CPLANE2, ZSWIM8,
EEF1E1, STX16, PDAP1, BUD31, E4F1, ACYP2, RAB11FIP2, ZSCAN20, TADA3, ARPC4-TTLL3, ARPC4, ATP6V0D1, PRKN, PACRG, LMTK3, SKP2, RSRC1, PIN1, LMBRD2, CFDP1, C1orf198, BBS10, ZNF658, PTCD1, CPSF4,
CCNL2, TPD52L2, TAB3, NRDC, TAX1BP1, PYGO2, LOC101928120, CCDC186, AMDHD2, TUFM, SPATC1L, SH2B1, TAP2, SLC35E2A, PRPF38A, ORC1, CKLF-CMTM1, CKLF, MDN1, MANBAL, SNAPC2, SLC35E2B, PURB, PPP1R8, LTN1,
RGP1, KLHL11, GBA2, ATXN10, FASTKD4, POMZP3, TRMT44, ACOX3, HASPIN, PIGF, CRIPT, ZNF583, NCOA7, RAF1, PRPF6, RHOT2, MTIF2, DNAH14, PHF5A, LMF1, ACO2, ANTKMT, ZZEF1, CYB5D2, UBXN1,
LAMP1, NPAS4, SLC33A1, H4C4, CGGBP1, C3orf38, PAK1IP1, GGA1, CBL, C6orf52, ZBTB16, WASHC2A, CDKN2AIP, SLC71A2, SIVA1, AP2A1, PSMA5, STPG1, NIPAL3, CCNL1, CAD, MFN2, HARS2, HARS1, ELAC1,
KDM5B, ITSN2, ISCA1, DNAAF2, PRSS27, PREB, OPA1, FAM13A, ZCCHC9, KAT6A, NDUFAF1, SLC29A1, MFAP3, FAM114A2, KAT5, SPRYD4, TPT1, NECAP2, PRKAG1, LEKR1, CLCN7, WDR74, PRKAB1, N4BP1, MED13,
MED23, INVS, ERP44, TRMT5, SLC38A6, RSPH14, RPS7, POLR2B, RNASEH2C, ZNF473, VRK3, ROBO3, SACM1L, RPLP2, OTUD3, U2SURP, RUVBL1, PPIA, UQCC4, TRMT61B, COG1, FOXD2, ZBTB49, LYAR, UFL1,
MKRN3, TARBP2, SRP9, LMAN1, PWP1, LPCAT2, TSEN34, MBOAT7, UBE2L3, RAE1, GID8, DIDO1, ZNF721, PIGG, HROB, THUMPD1, SELENOK, TDP1, HNRNPUL1, EFCAB11, ECI1, DCK, DEDD2, TMEM259, HEXA,
BLOC1S6, PHF7, BAP1, TRPC1, ATF6, AP2M1, UBQLN1, PGAP2, LYPLAL1, FAF1, VCPIP1, C8orf44-SGK3, ABCD3, ZNF793, ATP11A, NUP54, CBLL1, VIRMA, STX5, EXD2, PHKB, KIF27, ITFG1, ANKRD40, NACA,
C17orf75, TRDMT1, NUP42, PPIL1, CCNI, NR1H2, TRAPPC10, RBCK1, NAT10, MTMR8, BCAP29, EPN1, PHF6, CHMP5, BAG1, TIA1, MRPL24, MON2, CREBL2, EIF3H, BOD1, XPOT, FRS2, RAB23, RTN4IP1,
QRSL1, LUC7L2, HNRNPL, FMC1-LUC7L2, DNAJB14, UBOX5, MRPS7, GGA3, FASTKD5, CHMP3, RFT1, SAMD4B, MEA1, KLHDC3, LTA4H, BDP1, AAR2, RER1, MORN1, MKRN1, DDX19B, USP14, TP53I3, PRMT5, TRIM35,
SRD5A1, PTK2B, CHCHD2, NME6, GALK2, COPS2, C5orf34, TMEM170B, RIOK3, DERL1, MIS12, KCTD5, DERL2, EIF3F, CLPB, SHC1, CKS1B, POLR3B, ANAPC1, URB1, C2CD5, ZBTB26, RB1CC1, TSPAN10, NPLOC4,
GTF2H3, EIF2B1, CLTC, RBM45, HINFP, ADI1, VEZT, MCM7, FGD6, B3GAT3, AP4M1, LRRC8A, KYAT1, SLC38A12, SENP5, POLR1B, NAT9, MORF4L1, RAB11A, MTHFR, CLCN6, ZNF83, WASHC5, NSMCE2, GUK1,
TMEM187, RNF6, PDF, HCFC1, TRMT2A, RANBP1, HEATR6, SERINC5, IMP3, DDX41, LPCAT3, ZNF614, MARCHF8, FNTA, EIF1AD, BANF1, HDX, CLCN3, MFAP1, INTS2, PCNX3, FAM161A, TMED1, ACTN1, ITSN1,
CRYZL1, MRPL12, SPTLC1, SPSB3, TXNL4A, RPP40, RBFA, RAB30, NDUFA2, IK, EZH1, ZNF664-RFLNA, ZNF664, FNTB, CMTR1, CCDC92, CCAR2, SMARCA4, SMG7, CCDC7, TMX1, RFXANK, IRF2BP1, GM2A, BORCS8,
RSF1, LONP1, CATSPERD, AAMDC, HERC5, PTRHD1, PRADC1, CENPO, CCT7, CPSF1, PIKFYVE, PIGK, NCBP2AS2, NCBP2, IQSEC1, TSTD2, PYCR2, NCBP1, ZNF189, NDUFS3, NAGPA, MRPL50, KBTBD4, ZNF787, CHMP7,
PKD1, MON1B, LENG1, TRAPPC2L, GALNS, TVP23B, SELENOH, GTF3C2, DNAL4, NUDC, KNL1, GOSR2, ZKSCAN2, TCF19, CCHCR1, RAD9A, HMGN4, PTK7, NUTF2, ING1, CENPT, TSR3, ILF2, GNPTG, SLC25A20
